Organism: Danio rerio
Source: FishEnrichr library Phenotype GeneRIF
Set type: genes linked to the term through PubMed papers that mention both

Genes (12):
apela bmp2b bmp5 clocka cxcr4a cyp26a1 fli1 lef1 nomo smad3a tbx16 tbx5a

Gene list: mesodermal cell
